# cellular hyperosmotic response

Organism: Sus scrofa
Source: Gene Ontology annotations
Aspect: biological process
Evidence codes: IBA biological aspect of ancestor; IEA electronic annotation; ISS sequence or structural similarity

Any process that results in a change in state or activity of a cell (in terms of movement, secretion, enzyme production, gene expression, etc.) as a result of detection of, or exposure to, a hyperosmotic environment, i.e. an environment with a higher concentration of solutes than the organism or cell.

Genes annotated directly (6):
- AQP1 (aquaporin 1): involved in, IEA; ISS
- WNK1 (WNK lysine deficient protein kinase 1): involved in, IEA; ISS
- EPO (erythropoietin): involved in, IEA
- OXSR1 (oxidative stress responsive kinase 1): involved in, IBA
- RCSD1 (RCSD domain containing 1): involved in, IEA
- WNK3 (WNK lysine deficient protein kinase 3): involved in, IEA

Further genes annotated to more specific terms (1):
AKR1B1

Identifier: GO:0071474
Synonyms: cellular HOG response; cellular hypertonic response; cellular response to hypertonicity
Parent terms: is a hyperosmotic response; is a cellular response to osmotic stress
Child terms with annotated genes: cellular hyperosmotic salinity response (1)
